# male germline proliferation variant WBPhenotype:0000893

Organism: Caenorhabditis elegans
Source: WormEnrichr library Phenotypes WormBase 2018
Set type: genes associated with a phenotype

Genes (11):
- atx-2 (Ataxin-2 homolog;Sm domain-containing protein)
- ceh-22 (Homeobox domain-containing protein;Homeobox protein ceh-22)
- D2045.5 (non-specific serine/threonine protein kinase)
- daf-9 (3-ketosteroid oxygenase;Cytochrome P450)
- gon-14 (HAT C-terminal dimerization domain-containing protein)
- gon-15
- gon-16
- hlh-2 (Helix-loop-helix protein hlh-2)
- meg-1 (Protein meg-1)
- sys-1 (Beta-catenin homolog sys-1)
- W05B2.3 (pseudo)
